GOBP_RESPONSE_TO_UNFOLDED_PROTEIN
Mus musculus, MSigDB 2026.2.Mm, GO biological process

response to unfolded protein

Exact source: GO:0006986

Members (121):
- Aatf (apoptosis antagonizing transcription factor)
- Abca7 (ATP-binding cassette, sub-family A member 7)
- Abcb10 (ATP-binding cassette, sub-family B member 10)
- Agr2 (anterior gradient 2)
- Akt1 (Akt serine/threonine kinase 1)
- Akt2 (Akt serine/threonine kinase 2)
- Akt3 (Akt serine/threonine kinase 3)
- Amfr (autocrine motility factor receptor)
- Asb11 (ankyrin repeat and SOCS box-containing 11)
- Atad3a (ATPase family, AAA domain containing 3A)
- Atf3 (activating transcription factor 3)
- Atf4 (activating transcription factor 4)
- Atf6 (activating transcription factor 6)
- Atf6b (activating transcription factor 6 beta)
- Bag3 (BCL2-associated athanogene 3)
- Bfar (bifunctional apoptosis regulator)
- Bhlha15 (basic helix-loop-helix family, member a15)
- Bok (BCL2-related ovarian killer)
- Casp12 (caspase 12)
- Ccnd1 (cyclin D1)
- Cdk5rap3 (CDK5 regulatory subunit associated protein 3)
- Comp (cartilage oligomeric matrix protein)
- Cops5 (COP9 signalosome subunit 5)
- Creb3 (cAMP responsive element binding protein 3)
- Creb3l1 (cAMP responsive element binding protein 3-like 1)
- Crebrf (CREB3 regulatory factor)
- Cul5 (cullin 5)
- Daxx (Fas death domain-associated protein)
- Ddit3 (DNA-damage inducible transcript 3)
- Ddrgk1 (DDRGK domain containing 1)
- Derl1 (Der1-like domain family, member 1)
- Derl2 (Der1-like domain family, member 2)
- Derl3 (Der1-like domain family, member 3)
- Dnajb5 (DnaJ heat shock protein family (Hsp40) member B5)
- Dnajb9 (DnaJ heat shock protein family (Hsp40) member B9)
- Dnajc10 (DnaJ heat shock protein family (Hsp40) member C10)
- Dnajc3 (DnaJ heat shock protein family (Hsp40) member C3)
- Edem2 (ER degradation enhancer, mannosidase alpha-like 2)
- Edem3 (ER degradation enhancer, mannosidase alpha-like 3)
- Eif2ak2 (eukaryotic translation initiation factor 2-alpha kinase 2)
- Eif2ak3 (eukaryotic translation initiation factor 2 alpha kinase 3)
- Eif2ak4 (eukaryotic translation initiation factor 2 alpha kinase 4)
- Eif2s1 (eukaryotic translation initiation factor 2, subunit 1 alpha)
- Elp6 (elongator acetyltransferase complex subunit 6)
- Epg5 (ectopic P-granules 5 autophagy tethering factor)
- Erlec1 (endoplasmic reticulum lectin 1)
- Ermp1 (endoplasmic reticulum metallopeptidase 1)
- Ern1 (endoplasmic reticulum to nucleus signalling 1)
- Ern2 (endoplasmic reticulum to nucleus signalling 2)
- Ero1a (endoplasmic reticulum oxidoreductase 1 alpha)
- Ero1b (endoplasmic reticulum oxidoreductase 1 beta)
- Erp44 (endoplasmic reticulum protein 44)
- Ficd (FIC domain containing)
- Gorasp2 (golgi reassembly stacking protein 2)
- Herpud1 (homocysteine-inducible, endoplasmic reticulum stress-inducible, ubiquitin-like domain member 1)
- Herpud2 (HERPUD family member 2)
- Hsf1 (heat shock factor 1)
- Hsp90aa1 (heat shock protein 90, alpha (cytosolic), class A member 1)
- Hspa1a (heat shock protein family A (Hsp70) member 1A)
- Hspa4l (heat shock protein 4 like)
- Hspa5 (heat shock protein family A (Hsp70) member 5)
- Hspb1 (heat shock protein family B (small) member 1)
- Hspb8 (heat shock protein family B (small) member 8)
- Hspd1 (heat shock protein 1 (chaperonin))
- Hsph1 (heat shock 105kDa/110kDa protein 1)
- Ifng (interferon gamma)
- Igtp (interferon gamma induced GTPase)
- Jkamp (JNK1/MAPK8-associated membrane protein)
- Jkampl (JNK1/MAPK8 associated membrane protein like)
- Manf (mesencephalic astrocyte-derived neurotrophic factor)
- Nck1 (non-catalytic region of tyrosine kinase adaptor protein 1)
- Nck2 (non-catalytic region of tyrosine kinase adaptor protein 2)
- Nfe2l2 (nuclear factor, erythroid derived 2, like 2)
- Optn (optineurin)
- Os9 (amplified in osteosarcoma)
- Pacrg (PARK2 co-regulated)
- Parp16 (poly (ADP-ribose) polymerase family, member 16)
- Parp6 (poly (ADP-ribose) polymerase family, member 6)
- Parp8 (poly (ADP-ribose) polymerase family, member 8)
- Pdia6 (protein disulfide isomerase associated 6)
- Pias2 (protein inhibitor of activated STAT 2)
- Pigbos1 (Pigb opposite strand 1)
- Pik3r1 (phosphoinositide-3-kinase regulatory subunit 1)
- Pmp22 (peripheral myelin protein 22)
- Ppp1r15a (protein phosphatase 1, regulatory subunit 15A)
- Prkn (parkin RBR E3 ubiquitin protein ligase)
- Prnp (prion protein)
- Ptpn1 (protein tyrosine phosphatase, non-receptor type 1)
- Ptpn2 (protein tyrosine phosphatase, non-receptor type 2)
- Qrich1 (glutamine-rich 1)
- Rhbdd1 (rhomboid domain containing 1)
- Rnf7 (ring finger protein 7)
- Rnf7l (ring finger protein 7 like)
- Rpap2 (RNA polymerase II associated protein 2)
- Rtcb (RNA 2',3'-cyclic phosphate and 5'-OH ligase)
- Selenos (selenoprotein S)
- Serp1 (stress-associated endoplasmic reticulum protein 1)
- Serp2 (stress-associated endoplasmic reticulum protein family member 2)
- Shisa5 (shisa family member 5)
- Sirt1 (sirtuin 1)
- Stat3 (signal transducer and activator of transcription 3)
- Stc2 (stanniocalcin 2)
- Stt3b (STT3, subunit of the oligosaccharyltransferase complex, homolog B (S. cerevisiae))
- Stub1 (STIP1 homology and U-Box containing protein 1)
- Syvn1 (synovial apoptosis inhibitor 1, synoviolin)
- Tbl2 (transducin (beta)-like 2)
- Tm7sf3 (transmembrane 7 superfamily member 3)
- Tmbim4 (transmembrane BAX inhibitor motif containing 4)
- Tmbim6 (transmembrane BAX inhibitor motif containing 6)
- Tmed2 (transmembrane p24 trafficking protein 2)
- Tmem33 (transmembrane protein 33)
- Tmtc4 (transmembrane and tetratricopeptide repeat containing 4)
- Tram1 (translocating chain-associating membrane protein 1)
- Ufl1 (UFM1 specific ligase 1)
- Umod (uromodulin)
- Upf2 (UPF2 regulator of nonsense transcripts homolog (yeast))
- Vapb (vesicle-associated membrane protein, associated protein B and C)
- Wfs1 (wolframin ER transmembrane glycoprotein)
- Xbp1 (X-box binding protein 1)
- Yod1 (YOD1 deubiquitinase)
- Zbtb8os (zinc finger and BTB domain containing 8 opposite strand)
